Disease: Hypoplastic Left Heart Syndrome
Species: Homo sapiens
Database: Comparative Toxicogenomics Database
Identifier: MESH:D018636

Marker or mechanism genes (5):
- PCDHA13 (protocadherin alpha 13): PMID 28530678
- PCDHA9 (protocadherin alpha 9): PMID 28530678
- CAPN2 (calpain 2): PMID 37663545
- NKX2-5 (NK2 homeobox 5): OMIM 614435
- SAP130 (Sin3A associated protein 130): PMID 28530678
